# GO0009987 cellular process

Organism: Mus musculus
Source: miEAA, miRWalk GO mature

microRNAs (21):
mmu-miR-122-5p, mmu-miR-124-3p, mmu-miR-134-5p, mmu-miR-149-5p, mmu-miR-15a-5p, mmu-miR-16-5p, mmu-miR-181a-5p, mmu-miR-200a-3p, mmu-miR-200b-3p, mmu-miR-223-3p, mmu-miR-26a-5p, mmu-miR-301b-3p, mmu-miR-30e-5p, mmu-miR-324-3p, mmu-miR-34b-5p, mmu-miR-362-5p, mmu-miR-425-5p, mmu-miR-503-5p, mmu-miR-541-5p, mmu-miR-7b-5p, mmu-miR-9-5p
